Organism: Saccharomyces cerevisiae S288C
Source: Saccharomyces Genome Database phenotype annotations

Genes whose perturbation gives this phenotype (1):
- RNR4 (ribonucleotide-diphosphate reductase subunit RNR4): unspecified, homozygous diploid PMID:2693950

Phenotype: chromosome/plasmid maintenance: abnormal (mechlorethamine)
Parent terms: is a chromosome/plasmid maintenance: abnormal
